Organism: Mus musculus
Source: PathWhiz, Enrichment Map gene sets
Note: members projected from human orthologs

Genes (21):
Hsd17b7, Msmo1, Sc5d, Mvd, Fdft1, Lipa, Lss, Fdps, Dhcr24, Soat1, Cyp51, Pmvk, Nsdhl, Ggps1, Sqle, Tm7sf2, Mvk, Hmgcr, Idi1, Ebp, Acat2

Pathway: Desmosterolosis
Identifier: PW000097
